microRNA set: establishment of Golgi localization (GO:0051683)
Species: Mus musculus
Database: miEAA, GO Annotations indirect mature

microRNAs (20):
mmu-miR-124-3p, mmu-miR-133a-3p, mmu-miR-1894-3p, mmu-miR-1950, mmu-miR-19b-3p, mmu-miR-1a-3p, mmu-miR-206-3p, mmu-miR-21a-5p, mmu-miR-22-3p, mmu-miR-223-3p, mmu-miR-301b-3p, mmu-miR-330-5p, mmu-miR-340-5p, mmu-miR-374b-5p, mmu-miR-451a, mmu-miR-5110, mmu-miR-541-5p, mmu-miR-590-3p, mmu-miR-7b-5p, mmu-miR-881-3p
